Disease: Bernard-Soulier Syndrome, Autosomal Dominant
Species: Homo sapiens
Database: Rat Genome Database disease ontology annotations
Identifier: DOID:9002406
Parent terms: is a Bernard-Soulier syndrome
Evidence codes: IAGP association of genotype and phenotype

Genes annotated directly (1):
- GP1BA (glycoprotein Ib platelet subunit alpha): IAGP PMID:11222377; IAGP PMID:18815197
